GO term: mannosyltransferase complex
Species: Danio rerio
Database: Gene Ontology annotations
Description: A complex that possesses mannosyltransferase activity.
Identifier: GO:0031501
Parent terms: is a intracellular protein-containing complex; is a transferase complex
Child terms with annotated genes: dolichol-phosphate-mannose synthase complex (1); glycosylphosphatidylinositol-mannosyltransferase I complex (1)
Aspect: cellular component
Evidence codes: IBA biological aspect of ancestor

Genes annotated directly (1):
- pigv (phosphatidylinositol glycan anchor biosynthesis, class V): part of, IBA

Further genes annotated to more specific terms (2):
- dpm3 (dolichyl-phosphate mannosyltransferase subunit 3, regulatory)
- pigm (phosphatidylinositol glycan anchor biosynthesis, class M)
